Organism: Rattus norvegicus
Source: Rat Genome Database disease ontology annotations
Evidence codes: ISO sequence orthology; ISS sequence or structural similarity

Genes annotated directly (1):
- Kbtbd13 (kelch repeat and BTB domain containing 13): ISO from CTD; ISO from OMIM; ISO from ClinVar PMID:11731279; 1 more

Disease: nemaline myopathy 6
A nemaline myopathy characterized by autosomal dominant inheritance of childhood onset of slowly progressive proximal muscle weakness, exercise intolerance, and slow movements with stiff muscles that has material basis in heterozygous mutation in the KBTBD13 gene on chromosome 15q22.
Identifier: DOID:0110935
Synonyms: NEM6; nemaline myopathy 6, autosomal dominant
Parent terms: is a autosomal dominant disease; is a nemaline myopathy
